PMC7927818-AAC.01755-20-s0002.xlsx-Supplemental Table 1-Supplemental Table 1 List Of Significantly Altered Genes In MDMs Differentiated In The Presence Of PrEP FTC V No Drug TDF V No Drug FTC V TDF SRY
Homo sapiens, Enrichr library Rummagene transcription factors

Study: PMC7927818
Set type: gene sets mined from supplementary tables of open-access papers
Resource: https://rummagene.com/

Genes (713):
MPP7 RPS18 HS3ST2 FAF1 IFI30 MRPS21 EXPH5 RRP12 H2AC7 PJA1 NCF1B FAM43A UBAC1 H4C12 PLEK KCNMA1 NR4A2 PTPN13 LILRA3 NEMP1 CXCL2 CDC20 CYP2J2 EHD1 CIP2A
N4BP1 OXR1 A2M NHERF1 GDPD3 CDK1 ANKRD17 HIPK1 LPAR1 CMYA5 RMDN1 SFT2D1 FAM107B DSTYK PKN2 PLBD2 ABHD1 IFT81 FNBP1L ACP5 HSD17B14 FER PLEKHG5 CKS1B H4C3
H1-3 GRIPAP1 CCL3 TMEM140 RHO GTF2I ZBTB20 RALGDS FOXO3 PVR RBM12 HSPA1A NREP PDE7B FAM117A RANBP2 RNF213 KLHL5 ZNF836 MT2A DLEU7 LRRC74A SLC26A11 KLHL25 DHRS13
TGFB3 H1-5 CNRIP1 USP50 ARHGEF3 HMGB3 COX5A FAR2 RPRD2 SCAMP2 PKIB H2AC21 EGF KIF4B CDC42EP3 UBXN7 IL10 RBBP7 RBM42 ETF1 DIXDC1 UQCRHL MROH7 TUBE1 RWDD2B
ESCO2 CST7 FGFR1 SMARCD3 FSTL1 SLC43A2 UBASH3A CCL3L1 NFKB2 FOLR3 APBB1 CTC1 H2AX RNF113A FOXJ3 CENPL ADAMTS10 TNFAIP3 SH2D1B MRPS27 PLEKHA3 ABHD12 NUDT2 RPS15A EVI5
H2AZ1 ATP6AP2 STX19 SHQ1 SIGLEC15 CCNB2 FUT1 NDRG1 ADTRP SHOX2 HDAC8 CRIP1 TRAPPC13 CC2D1B AMIGO2 UTP14C YJU2 KLHL41 STAT2 NNAT PRC1 MTBP CDKN3 AFF1 GUCA1B
SSRP1 MYO1C GCHFR NCF1C RUMY2 VANGL1 DLGAP5 CSNK1A1 VCPIP1 PHLDB2 FUBP1 NKPD1 H1-2 ZNF267 GSTT2 MB21D2 NDUFB9 CALR TRIT1 MTUS2 NIPBL GSTO1 SCN8A DSE NUP62CL
SPTBN1 FOLR2 RASSF4 PGA4 SDR42E1 DPP7 DEK TONSL NCOA2 KIF15 H4C1 MAP1LC3B ZAP70 SYTL3 TOP2A FANCI QTRT2 ALG5 ZKSCAN8 CCNA2 ATXN7 RPL27 SKA3 PLAA H4C5
RNF38 MTFR1 NDUFA2 RBM26 PSTPIP2 RPL26L1 FAHD1 OLAH TMED6 TET3 AXIN2 AMDHD2 RGS12 MGAT3 CXCL3 LILRA2 CFLAR ISOC2 NRXN2 FEM1C CYB5R2 LMO4 CKS2 GALT SLC35B3
CKAP2 ZSWIM4 GRAMD4 BAALC NFATC2 IQCH ZFYVE26 CCR7 STAT3 SHKBP1 POLR1H KIF20A SLC38A7 TPX2 MCTP1 MRO RNF166 GON7 ZBTB4 RPS6KA4 KIF2C RPS29 ITGB8 TSPAN15 UTP14A
EPHX1 PHF12 CYB561A3 RPL34 PDPK2P SRSF1 RPS7 EOLA2 H4C11 ADORA3 DNAH6 KLKB1 P2RY2 MOGAT1 CFAP184 ITGB3BP GAL3ST4 SLC30A4 SLC49A3 MNS1 GAREM1 ATP8A1 SERINC2 FUCA1 GBF1
FBXL22 CDC14C RIC3 RPS27A GPR160 ALG14 SLC5A3 CABYR HOOK2 NCAPG GGA2 FARP1 ANKRD34A CST6 NAPEPLD MBNL3 SPATA18 TMEM95 BUB1B BZW2 NEK2 CAD ZFAND2B RPL21 EPOP
EXOSC9 SEMA6B MPZL3 RPS6 PNMA3 SMAP1 ZNF48 CNGA4 NRAP CORO2A CRISPLD2 DUSP29 CACFD1 RSBN1L WBP2NL PDGFB ASPM H4C8 SSBP1 UTRN KIF11 ATRN HDAC6 MAP1LC3B2 MME
MYBL1 ASB13 COL6A2 H4C2 HAS3 PLCD1 HRH1 TSNAXIP1 SLIT1 ADGRG1 SEPTIN7 UVRAG LRRC75B APPL2 GTF2E1 SKAP2 H4C15 FCMR MSRB1 DAPK1 HYAL3 SPACA6 MRPL38 ALDOC TMEM255A
TMEM179B PRR5 MAD2L1 H1-4 TM2D2 ACACA H3C13 RAB5C SEMA4C MRPL52 EMC9 KDELR2 AURKA TRIAP1 CADM4 GPR179 TPP1 CXCL1 HPSE CCNF MBOAT1 KDM1A TMEM120A HOXA5 NOXRED1
CD209 HLA-DRB5 SAMD13 GLYAT CHGA POLQ MMRN2 DCUN1D3 DHX35 CXCR4 H2AC20 PTPN7 RACGAP1 KIF4A AK5 NIPAL1 SYVN1 RPL26 H4C14 STK38L MFAP3L ARSG SAPCD2 CCL3L3 H4C16
PTK7 CD48 IQCK LILRA1 ITPKA NDC80 TYRO3 WARS2 CENPU RCVRN PGA3 RAB3IL1 RFX3 HLA-DRB4 KREMEN1 TMEM131L JAG2 PRTG TGFA CLASP1 ALS2CL BUB1 RUVBL1 MCTS2 UBE2C
CHST13 TEFM NBEAL1 LILRA4 PIP5K1B PLEKHG2 DHRS4L1 GNB4 GINS1 TMEM150B TACC2 MKI67 LILRB1 H3C14 RUSF1 PGA5 COX7B IAH1 RASSF5 MELK COL6A1 PHF13 NLRC3 HLA-DRB1 H4C6
SIPA1L3 TFAM FUT7 SPIN1 ANLN PARPBP H2BC5 AFF2 KIF22 CCL18 TNS1 PHACTR1 XPC BUB3 CEP55 SRP19 HLA-DRB3 SETD5 NOL10 NPM2 PDPK1 FCN2 NDUFS6 TAF2 CYP2D7
MERTK H4C13 ZFP36 H3C2 MPP4 GTF2H3 INPP1 TADA3 ZC3HC1 PSMG3 RUMY4 WBP1L CAV2 CRACDL LILRA6 PRSS22 TRAPPC2 GABARAPL2 CLCN4 LBH PORCN ORAI2 DHRS4L2 CACTIN STKLD1
PMEPA1 SBDS KBTBD2 RAP1GAP TSHZ3 FAM168A DHRS4 POLR2G SLC23A2 RGS6 STARD13 H3C15 COX5B RPS3 KSR1 RUMY3 SOCS6 RPS21 TAFA3 TMC1 H4C9 CMC1 ENPP4 KLF6 ALPL
SLC37A2 HMGB2 PKMYT1 RNF145 KDM5D DEPDC1B SLC36A1 MESP2 CCL20 MYO10 USP44 RNF185 YARS2 FAM228A CDNF NDUFAF2 H2BC11 GAA TMEM63A NR3C2 CCL2 MYD88 ALAS1 RABL2B SLC25A40
SLC26A6 LSM4 ACSM5 NDE1 SPOCK2 RUFY1 RPL31 H2BC18 COPS5 LRRC3 MED7 FAM111A ANTXR2 MGAT4A SCD GAB4 PARVB RUMY1 PRELID2 RABL2A SLC4A11 NFXL1 GBA1 SPACA3 UQCRH
IFT74 CD5 CDC42EP1 SLC29A4 PPFIA4 CCDC163 GSTT2B PITHD1 CTSK MTHFD2 WWC1 MRRF ALK SPAG8 SLC39A8 SPATA13 PDIA3 CDC14B TRAF1 TRIM3 KCP ARHGAP32 DNAH10 PRICKLE2 OPHN1
GPC1 DDX39B NBEA FGF11 BNC2 TSC22D1 PTPRM CDKN2C TNNT1 NUSAP1 DNM3 SLCO2B1 ATXN1 NCF1 CENPF GPR176 ERLIN2 LENEP TTC13 MT1X FILIP1L ATP5ME TARS2 NLRP3 ARMC9
ADORA1 ATF3 ARHGAP11A FLACC1 ASCL2 CFAP141 MRPL51 CD2 SFXN5 ZNF841 KLHDC3 COPG2 H2AC12 EPB41L5 CPLANE1 H2AC8 RCAN1 FRG1 PITPNM3 SMTN LILRB2 CTSA VCL H4C4 ACAD10
TNFRSF25 STRA8 IGF1 RANGAP1 GPR156 STARD9 RPL24 SELENOT RXRB LGALS2 PHACTR4 THEM6 ZBTB46 PKD2 FAAH MRPL30 LILRB5 CCNB1 MANSC4 ANKS6 DCBLD2 OIP5 H2BC13 LZTS3 BCL2L1
LRP3 PEBP4 PIK3R2 DEDD2 HMGB1 CACNA1E SEMA4D APOLD1 CD96 GAB2 ERH VNN1 DNMT3B SNX18 RAD52 EMP2 CEP43 CENPA DNTTIP2 CUL9 FRMD4B GTF2B CHPT1 MACROD1 ST8SIA6
H2AC4 ZNF362 CYP2D6 BIRC5 EOLA1 ABR ECD NYAP2 CCDC167 CENPW FCN1 CABLES1 MRPL33
